germ-line stem cell population maintenance
Bos taurus, Gene Ontology annotations

Any process by which an organism or tissue maintains a population of germ-line stem cells.

Identifier: GO:0030718
Parent terms: is a stem cell population maintenance
Aspect: biological process
Evidence codes: IEA electronic annotation

Genes annotated directly (2):
- NANOS2 (nanos C2HC-type zinc finger 2): involved in, IEA
- PIWIL2 (piwi like RNA-mediated gene silencing 2): involved in, IEA
